# autosomal recessive congenital ichthyosis

Organism: Rattus norvegicus
Source: Rat Genome Database disease ontology annotations
Evidence codes: ISO sequence orthology

An ichthyosis that is characterized by autosomal recessive inheritance and abnormal skin scaling over the whole body due to a defect in keratinization.

Genes annotated directly (15):
- Alox12b (arachidonate 12-lipoxygenase, 12R type): ISO from ClinVar PMID:16116617
- Pnpla1 (patatin like domain 1, omega-hydroxyceramide transacylase): ISO from ClinVar PMID:22246504
- Sts (steroid sulfatase): ISO from ClinVar PMID:25741868
- Aloxe3 (arachidonate epidermal lipoxygenase 3): ISO from ClinVar PMID:11773004
- Nsdhl (NAD(P) dependent 3-beta-hydroxysteroid dehydrogenase NSDHL): ISO PMID:12668600
- Ercc2 (ERCC excision repair 2, TFIIH core complex helicase subunit): ISO PMID:9195225
- Sdr9c7 (short chain dehydrogenase/reductase family 9C, member 7): ISO from ClinVar PMID:25741868
- Cyp4f39 (cytochrome P450, family 4, subfamily f, polypeptide 39): ISO from ClinVar PMID:16436457
- Nipal4 (NIPA-like domain containing 4): ISO from ClinVar PMID:15317751
- Piezo2 (piezo-type mechanosensitive ion channel component 2): ISO from ClinVar PMID:25741868
- Ebp (EBP, cholestenol delta-isomerase): ISO PMID:12668600
- Tgm1 (transglutaminase 1): ISO from ClinVar PMID:10482949; ISO from ClinVar PMID:10694685
- Slc27a4 (solute carrier family 27 member 4): ISO from ClinVar PMID:19631310
- Abca12 (ATP binding cassette subfamily A member 12): ISO from ClinVar PMID:15756637; ISO from ClinVar PMID:16007253
- Cers3 (ceramide synthase 3): ISO from ClinVar PMID:28875980

Genes annotated directly: ISO from ClinVar (5):
Carmil2, Cic, Ugcg, Mefv, Elovl4

Further genes annotated to more specific terms (15):
Prss8 Ap1b1 Piga Lipn Gba1 Abhd5 St14 Pnpla2 Krt10 Sult2b1 Cst6 Spink5 Tnnt2 Casp14 Krt1

Identifier: DOID:0060655
Synonyms: alligator skin; ARCI; congenital ichthyosiform erythroderma; congenital ichthyosiform erythroderma, dry type; congenital ichthyosiform erythrodermas; congenital ichthyosiform erythroderma, wet type
Parent terms: is a autosomal recessive disease; is a physical disorder; is a ichthyosis; is a Genetic Skin Diseases
Child terms with annotated genes: Netherton syndrome (3); Chanarin-Dorfman syndrome (2); autosomal recessive congenital ichthyosis 1 (7); autosomal recessive congenital ichthyosis 2 (2); autosomal recessive congenital ichthyosis 3 (1); autosomal recessive congenital ichthyosis 4A (1); autosomal recessive congenital ichthyosis 4B (4); autosomal recessive congenital ichthyosis 5 (1); autosomal recessive congenital ichthyosis 6 (1); autosomal recessive congenital ichthyosis 8 (1); autosomal recessive congenital ichthyosis 9 (1); autosomal recessive congenital ichthyosis 10 (1); autosomal recessive congenital ichthyosis 11 (1); autosomal recessive congenital ichthyosis 13 (1); autosomal recessive congenital ichthyosis 14 (1); CHILD syndrome (1); Autosomal Recessive Congenital Ichthyosis 12 (1); Reticular Erythrokeratoderma (2)
